sublingual gland epithelium
Mus musculus, Alliance of Genome Resources curated wild-type expression

Identifier: EMAPA:18810
Parent terms: is a salivary gland epithelium; part of sublingual gland
Aspect: anatomical structure

Genes expressed here (15):
- Alcam (activated leukocyte cell adhesion molecule): (TS24, RNA in situ) PMID:12799069
- Foxi2 (forkhead box I2): (TS26, RNA in situ) PMID:16289364
- Krt13 (keratin 13): (TS27, immunohistochemistry) PMID:29181608; (TS28, immunohistochemistry) PMID:29181608
- Krt14 (keratin 14): (TS27, immunohistochemistry) PMID:29181608; (TS28, immunohistochemistry) PMID:29181608
- Krt18 (keratin 18): (TS27, immunohistochemistry) PMID:29181608; (TS28, immunohistochemistry) PMID:29181608
- Krt19 (keratin 19): (TS28, immunohistochemistry) PMID:29181608
- Krt4 (keratin 4): (TS27, immunohistochemistry) PMID:29181608; (TS28, immunohistochemistry) PMID:29181608
- Krt5 (keratin 5): (TS28, immunohistochemistry) PMID:29181608; (TS27, immunohistochemistry) PMID:29181608
- Krt8 (keratin 8): (TS27, immunohistochemistry) PMID:29181608; (TS28, immunohistochemistry) PMID:29181608
- Mki67 (antigen identified by monoclonal antibody Ki 67): (TS27, immunohistochemistry) PMID:29181608; (TS28, immunohistochemistry) PMID:29181608
- Muc19 (mucin 19): (TS25, immunohistochemistry) PMID:19110483; (TS26, immunohistochemistry) PMID:19110483
- Rpl21 (ribosomal protein L21): (TS26, RNA in situ) PMID:20043235
- Runx1 (runt related transcription factor 1): (TS25, knock-in reporter) PMID:23532528
- Smgc (submandibular gland protein C): (TS25, immunohistochemistry) PMID:19110483; (TS26, immunohistochemistry) PMID:19110483
- Xbp1 (X-box binding protein 1): (TS24, RNA in situ) PMID:7693055
